Gene set: hsa-miR-3909
Species: Homo sapiens
Database: Harmonizome dataset TargetScan Predicted Nonconserved microRNA Targets
Link: http://www.targetscan.org/cgi-bin/targetscan/vert_70/targetscan.cgi?mirg=hsa-miR-3909
Set type: microRNA
Association: target gene-microRNA associations predicted using nonconserved miRNA seed sequences
Measurement: association by computational motif search

Genes (350):
AQR, TMBIM4, IER3IP1, KIF5B, MASTL, SLC6A20, OR7D4, YBX3, PDE1A, TP53BP2, WDR55, CYP7A1, GGA3, TAX1BP1, SH3D19, ARPP19, SPICE1, ANGPTL6, CAAP1, HEBP2, DGKI, FAM124B, RAD54L2, GCNA, PCK2,
USP14, ACE2, NKIRAS2, CCND3, HLA-DMB, CRY1, SERPINB8, SLC1A5, TMEM26, C19orf18, SRP19, NCBP1, CORO1C, VSX1, ADORA2B, COMP, ZNF83, HEG1, FZD10, TRPC4AP, SNED1, KCNN4, MUC15, ZNF544, RFC3,
OSGIN1, NDST3, CCNJL, SEC16B, BTN3A2, F8A1, ENPP1, DDR1, ACTC1, AMOTL2, PTK7, PDHA1, ZNF337, TXNRD3, ASB1, ZNF671, ACOT13, TOP3A, MOSMO, CYP4B1, IL12B, DNAJC15, SPIRE1, INSYN2A, CD300E,
ZNF875, TWIST2, CETN1, PDP2, CDH19, CELF1, SNCA, PDZD2, BBS7, DRAM1, ZNF229, MYO10, MSTO1, GATD1, SHE, MYCL, CBR4, FBXO32, FEM1A, ODF2L, C11orf21, DHRS7B, RFC5, PRTG, ZBBX,
FBXL3, DOK2, NHS, BDH2, POPDC2, MTMR9, PTPRO, POP4, PPP3R2, TRPV2, F9, ALDH3B1, ZSCAN29, TYSND1, TIPE3, ECHS1, TRAT1, IL12RB2, FAM218A, MCM3, SCML1, FBH1, ERN1, EDA2R, C2CD2,
AQP9, MTSS2, DDX39B, PHACTR3, ASL, MOSPD1, TAB3, AQP2, TCF7, SLC22A5, MRI1, EFCC1, FAM53B, HBS1L, MAP3K6, LINGO4, FCRL4, SECTM1, NUGGC, IL4R, LPIN3, NPHS1, MYO1E, NUDT12, ADAMTS14,
YBX2, AFAP1L1, POLR1B, EXOC6, INPP5A, TCAIM, MSI2, EFNB2, LRRC8A, CMTM5, HCFC1R1, CASKIN2, MFGE8, KIAA1217, C1QTNF3, ATP6AP2, RHOBTB1, PEDS1, EXD2, DNAJC27, PDE5A, SLC18A2, RHBG, SAMD4A, PRKCQ,
OSBPL9, MOG, YPEL4, MUL1, APOBEC2, CEP131, TSEN2, SKA3, RETREG3, MAGIX, CLEC18C, MED15, RNF220, SLC25A44, RAP2B, MFHAS1, TAC4, MRPS14, TREML2, COLGALT2, MFAP4, FKBP5, GLS2, SLC6A3, SPOCK2,
RBM5, KTI12, KIRREL3, SLC39A8, GJB2, PRIMA1, SAMD5, POFUT2, SMG7, BIRC5, WFDC13, F2RL3, NPR3, PRNP, STRADB, CLEC18B, C11orf16, SUGP2, ZNF784, CLEC18A, TRAK2, ZNF275, NFKBIE, AMDHD2, ZNF276,
LMO4, LIMS1, P3H3, CHST14, FSTL3, ENDOV, NBPF3, RBM26, ACTR10, SDR16C5, CHRNA6, HBEGF, LTBP2, TCTN3, LGI2, MECP2, CDCA5, PBLD, SYNDIG1, PDZK1IP1, NHSL3, C8G, PRR34, SLC36A1, DIXDC1,
PRKACB, SLC47A1, LLGL1, KRTAP19-3, PHKA1, HES1, CRISPLD1, CCR7, BEX5, YWHAQ, KCTD2, RGS3, SIPA1, GTPBP10, XPO5, NBPF15, NBPF11, KAT5, EVC, CDK18, CD8A, MAPK8IP1, C15orf40, OPRD1, AP5B1,
GFRA1, IFT70A, TMEM126B, FCRLA, PPP1R26, VTI1A, NUBPL, C7, TMEM40, UBALD2, ROCK1, LAMA4, ZMYND8, RCOR3, BIVM, DGKB, UBR1, SLC39A9, SLC27A4, TESMIN, VTCN1, RPRD1A, PAX9, HLA-DPA1, SCP2,
TSHZ1, ADGRA2, P2RY6, TADA2B, PPP6R3, CREB5, TUBB6, CRTAP, RTL5, SLC4A8, GPC3, SERPINA1, HDAC11, ORMDL2, USP9Y, HTRA3, MARK4, COL15A1, SDK1, TRAF5, MRFAP1, TM9SF4, BRD4, HRH1, ZNF589,
ATP8A1, CASZ1, DHH, MTMR7, DCLK2, ZNF518B, SLC6A14, DPP9-AS1, PRKG2, NOG, MYLIP, CD4, HECA, BEST4, ASB13, GALNT12, ATG14, SSTR2, TMEM86A, DISC1, VSTM4, SCMH1, TCF20, ZNF322P1, LUC7L3
